Organism: Homo sapiens
Source: Enrichr library DisGeNET
Set type: genes associated with a disease
Resource: https://www.disgenet.org

Genes (70):
ISG20, STAT3, DDX53, CFTR, GHRH, IL2, ABO, CYP2C19, IL6, SLC22A1, LTA, VEGFA, ADH1C, SERPINE1, CD8A, HSPA1B, DTYMK, IL1B, LY6D, PGC, SLA, TLR9, FUCA2, MMP3, ADH1B,
PTGS2, TNF, PSCA, HNMT, MPO, HLA-DQA1, POU2F1, HSPA4, PLA2G4A, C1QBP, HLA-DQB1, SLC11A2, ATP12A, SELL, NOD1, MUC1, TGFB1, IL2RA, SERPINA1, IL10, S100A8, AGT, ING2, ALDH2, NOS2,
TP53, TIMP1, TFRC, EGR1, LY6K, ACO1, AVP, PLG, HSPA1A, SELE, SERPINB2, GAST, EYS, CXCL8, IL1RN, TLR5, TLR4, IL1A, ARID1B, ACE

Gene set: Duodenal Ulcer
